# platelet dense tubular network membrane

Organism: Canis lupus familiaris
Source: Gene Ontology annotations
Aspect: cellular component
Evidence codes: IEA electronic annotation

The lipid bilayer surrounding the platelet dense tubular network.

Genes annotated directly (2):
- DMTN (dematin actin binding protein): located in, IEA
- EHD1 (EH domain containing 1): located in, IEA

Identifier: GO:0031095
Parent terms: is a bounding membrane of organelle; part of platelet dense tubular network
